Organism: Xenopus laevis
Source: Gene Ontology annotations
Aspect: biological process
Evidence codes: IEA electronic annotation

Genes annotated directly: acts upstream of or within, IEA (4):
- ears2.L
- eprs1.L (glutamyl-prolyl-tRNA synthetase 1 L homeolog)
- ears2.S
- eprs1.S (glutamyl-prolyl-tRNA synthetase 1 S homeolog)

GO term: glutamyl-tRNA aminoacylation
The process of coupling glutamate to glutamyl-tRNA, catalyzed by glutamyl-tRNA synthetase. The glutamyl-tRNA synthetase is a class-I synthetase. The activated amino acid is transferred to the 2'-OH group of a glutamic acid-accetping tRNA. The 2'-O-aminoacyl-tRNA will ultimately migrate to the 3' position via transesterification.
Identifier: GO:0006424
Parent terms: is a tRNA aminoacylation for protein translation
